oligomeganephronia
Mus musculus, Rat Genome Database disease ontology annotations

A renal hypoplasia characterized by bilateral reduced kidney size with a marked decrease in the total number of nephrons.

Identifier: DOID:0111142
Synonyms: Oligomeganephronic renal hypoplasia
Parent terms: is a renal hypoplasia
Evidence codes: IAGP association of genotype and phenotype

Genes annotated directly (1):
- Bcl2 (B cell leukemia/lymphoma 2): IAGP from MouseDO
